actin filament polymerization (GO:0030041)
Danio rerio, FishEnrichr library GO Biological Process 2018

Set type: genes annotated to a Gene Ontology biological process

Genes (13):
- pstpip2 (proline-serine-threonine phosphatase interacting protein 2)
- cobll1b (cordon-bleu WH2 repeat protein like 1b)
- fmnl3 (formin like 3)
- cobl (cordon-bleu WH2 repeat protein)
- catip (ciliogenesis associated TTC17 interacting protein)
- msrb1a (methionine sulfoxide reductase B1a)
- diaph2 (diaphanous related formin 2)
- pstpip1a (proline-serine-threonine phosphatase interacting protein 1a)
- msrb2 (methionine sulfoxide reductase B2)
- gas7a (growth arrest specific 7a)
- ttc17 (tetratricopeptide repeat domain 17)
- pstpip1b (proline-serine-threonine phosphatase interacting protein 1b)
- cobll1a (cordon-bleu WH2 repeat protein like 1a)
